Compound: RACEPHEDRINE
Species: Homo sapiens
Database: Probes & Drugs

Targets (7):
- ADRA1A (adrenoceptor alpha 1A): biochemical pActivity 5.38
- ADRA2A (adrenoceptor alpha 2A): biochemical pActivity 5.7
- ADRA2B (adrenoceptor alpha 2B): biochemical pActivity 5.96
- ADRA2C (adrenoceptor alpha 2C): biochemical pActivity 6.03
- HTR7 (5-hydroxytryptamine receptor 7): biochemical pActivity 5.67
- SLC6A2 (solute carrier family 6 member 2): biochemical pActivity 6.66
- SLC6A3 (solute carrier family 6 member 3): biochemical pActivity 5.68
